GO term: ERAD pathway
Species: Sus scrofa
Database: Gene Ontology annotations
Description: The protein catabolic pathway which targets endoplasmic reticulum (ER)-resident proteins for degradation by the cytoplasmic proteasome. It begins with recognition of the ER-resident protein, includes retrotranslocation (dislocation) of the protein from the ER to the cytosol, protein modifications necessary for correct substrate transfer (e.g. ubiquitination), transport of the protein to the proteasome, and ends with degradation of the protein by the cytoplasmic proteasome.
Identifier: GO:0036503
Synonyms: endoplasmic reticulum-associated degradation; protein degradation by ERAD
Parent terms: is a proteasomal protein catabolic process; is a response to endoplasmic reticulum stress; is a response to chemical
Child terms with annotated genes: retrograde protein transport, ER to cytosol (16); ubiquitin-dependent glycoprotein ERAD pathway (2)
Aspect: biological process
Evidence codes: IBA biological aspect of ancestor; IEA electronic annotation; ISS sequence or structural similarity

Genes annotated directly (3):
- HSP90B1 (heat shock protein 90 beta family member 1): involved in, IBA; ISS
- VCP (valosin containing protein): involved in, IEA; ISS
- BAG6 (BAG cochaperone 6): involved in, IEA; ISS; IBA

Genes annotated directly: involved in, IBA; IEA (23):
DERL2, DERL3, DNAJB9, ECPAS, FAF2, FOXRED2, LIMK2, LOC110258087, MAN1A1, MAN1B1, RNF103, RNF139, RNF5, SEL1L, SYVN1, TRIM13, UBE2G2, UBE2J1, UBQLN1, UBQLN2, UBXN4, USP19, YOD1

Genes annotated directly: involved in, IBA (24):
- A0A286ZW56
- A0A287AB25
- A0A8D1I9E9
- A0A8W4FL82
- ANKZF1 (ankyrin repeat and zinc finger peptidyl tRNA hydrolase 1)
- CALR (calreticulin)
- CALR3 (calreticulin 3)
- CANX (calnexin)
- CLGN (calmegin)
- ERLIN2 (ER lipid raft associated 2)
- F1RI37
- FBXO17 (F-box protein 17)
- FBXO44 (F-box protein 44)
- HSPA5 (heat shock protein family A (Hsp70) member 5)
- MAN1A2 (mannosidase alpha class 1A member 2)
- MAN1C1 (mannosidase alpha class 1C member 1)
- MARCHF6 (membrane associated ring-CH-type finger 6)
- NCCRP1 (NCCRP1, F-box associated domain containing)
- NPLOC4 (NPL4 homolog, ubiquitin recognition factor)
- RHBDD2 (rhomboid domain containing 2)
- RNF121 (ring finger protein 121)
- RNF145 (ring finger protein 145)
- SEL1L2 (SEL1L2 adaptor subunit of ERAD E3 ubiquitin ligase)
- UBXN10 (UBX domain protein 10)

Genes annotated directly: involved in, IEA; IBA (6):
AUP1, ERLEC1, OS9, TMUB1, UBE4A, UBE4B

Genes annotated directly: involved in, IEA (19):
BRSK2, TMUB2, RCN3, CCDC47, STT3B, DNAJB12, TRIM25, STUB1, DNAJC10, EDEM1, WFS1, TMEM129, AMFR, HERPUD1, UBXN6, UBXN8, SELENOS, EDEM3, RHBDD1

Further genes annotated to more specific terms (6):
AFG2B, BCAP31, EDEM2, BCAP29, HM13, UFD1
